# muscle system process

Organism: Homo sapiens
Source: miEAA, miRPathDB GO Biological process mature

microRNAs (24):
hsa-miR-335-5p, hsa-miR-448, hsa-miR-145-5p, hsa-miR-1-3p, hsa-miR-196b-5p, hsa-let-7i-3p, hsa-miR-199a-5p, hsa-miR-6761-3p, hsa-miR-133a-3p, hsa-miR-130a-3p, hsa-miR-21-5p, hsa-miR-9-5p, hsa-miR-4520-2-3p, hsa-miR-133b, hsa-miR-4520-3p, hsa-miR-126-3p, hsa-miR-9-3p, hsa-miR-23a-3p, hsa-miR-223-3p, hsa-miR-206, hsa-miR-200c-3p, hsa-miR-708-5p, hsa-miR-6825-3p, hsa-miR-135a-5p
